Organism: Homo sapiens
Source: Harmonizome dataset TISSUES Experimental Tissue Protein Expression Evidence Scores (part 1 of 3)
Set type: tissue
Association: protein-tissue associations by integrating evidence from experimental studies
Measurement: association by data aggregation

Genes (7800):
CIBAR1 DDI1 EEF1A1 ZNF592 MDGA1 NRIP1 HSPG2 SPTBN4 SPTBN2 CCDC198 COL12A1 GPI MACF1 NHERF4 NCF1 ALB NFE2L1 AHNAK GCG AHNAK2 CFD ABCE1 VMP1 ERGIC1 CALM2
CALM3 CALM1 DMRTB1 MSMB MYDGF CHMP5 LPCAT3 TAGLN SEC61A1 NPC2 DAG1 KDM1A BTG1 GGA1 PSMB1 SELENOF DENND2B STS HOXB13 RPL12 IFT88 MTCH2 MTCH1 DRC7 SMPD4
ENO1 MCL1 ODC1 FBXO15 PLA2G6 GHITM MAP1B MAP1S RPL18A EPB41L2 WNT2 PCNA PCNP ILF3 ILF2 PPT1 G3BP1 DYNC1I2 LAMB2 ADSS2 SAMD4A SAMD4B JPT2 CDC42EP4 ABI1
NUCKS1 XRCC5 XRCC6 ELAC2 BHMT FTL LHPP REG1A REG1B SERPINB6 KLHDC2 KLHDC3 HLA-B MMS19 ZNF410 ACTN1 ACTN4 EZR RAB6A GDI2 GDI1 SERF2 PDXK IQCN KLHL10
AZIN1 LGMN ADIPOR1 KCTD19 TUBA1C TUBA1B TUBA1A POMT1 NPLOC4 ALDH3A1 EDC3 EXOSC10 MOB4 CALR CALU DHX29 NUP62 NFYC PAH DCN PPP6C INTS11 RFPL4A CALCOCO2 CD24
CTRB1 ISYNA1 SMARCC1 SLC38A2 YBX1 YBX3 YBX2 NCOA4 IDI1 UBA52 HNRNPA3 HNRNPA1 HSPD1 TPI1 CTSA CTSB UBA1 GLUL GNS NT5C1B PNLIP IP6K2 ACOT13 RPGRIP1 NACA
USP10 USP11 UBAC2 SUPT5H FXR1 RHBDD2 CHCHD2 RPL7A NUDC STRAP SIGLEC14 KIFC3 CNBP YWHAQ YWHAB YWHAE DOCK9 ACSBG2 RPSA2 PPIF PPIA NAA50 RRM2 RRM1 CPA1
SRSF11 SRSF10 DCTN2 DCTN1 DCTN4 RPS4Y1 ITGB1 RAN FGG FGB CEL HNRNPR HNRNPL SNRNP200 PRR30 YY1AP1 HLA-DQA1 XBP1 C2orf42 RELA KLK2 KLK3 FDFT1 SST TEX10
GLO1 CARHSP1 TTC12 TP53I11 COL1A2 WAPL WBP2 WBP1 COL6A2 MORF4 PCM1 DDX24 BAP1 SHARPIN ZCCHC17 CHKB MAPK1IP1L DST CAPZA1 TRPC4AP RPL37A AP2B1 SH3GLB2 CHERP FOS
KRT6A AEBP1 LTA4H MROH7 SOD1 VWA1 ISLR NUP155 SERPINA3 SERPINA4 SERPINA5 COX6C BUB1 BUB3 NUPR1 NASP CLDND1 RIC8A PHF8 PHF7 RPS26 RPS27 RPS24 RPS25 RPS23
RPS20 RPS21 RPS28 RPS29 CHMP1A PREB TMBIM6 TMBIM1 GLG1 ODF2 KIAA2013 TMSB4X CDKN3 WDR6 WDR1 IRGC PEBP1 CBX3 ERCC3 PFKP PFKM PFKL SSR1 SSR2 SSR3
APOC2 HM13 PGK2 PGK1 OXA1L CHURC1 CKAP2 CKAP5 PCMT1 OS9 DNAAF8 ARG1 TMED4 TMED2 HNRNPU HNRNPK FASN HNRNPC HNRNPF SPATA6 SPATA4 H4C3 GTF3C5 CD99L2 GART
GARS1 EWSR1 SERINC1 SERINC3 PINK1 OTUB1 DCAF6 DCAF5 HPX OAZ2 OAZ3 OAZ1 EEF1G EEF1D RPL8 RPL9 RPL6 RPL4 RPL5 RPL3 SCD TMEM69 ITM2C RPL7 PRM1
PRM2 PDXDC1 MIEF1 IGHG1 WDR46 WDR48 C5orf24 MKRN1 MKRN2 PBK ITM2B PCYT2 PHGDH PTGES3 MTREX DNAJC19 NUP214 TPGS2 NUP210 KIAA0319L ECH1 CYP2A6 RNFT1 DGCR2 MTFR1
HSPA1A LAPTM4A LAPTM4B ESYT1 GPBP1 MAT2A RACK1 FHL1 FTH1 TNXB TNXA BSCL2 UBQLN1 HSD17B12 FLNA PRKCSH PSMD8 PSMD1 PSMD3 PSMD2 COPS7B DKK3 YEATS2 TUBB HDAC6
PI4KAP2 HDHD5 CTNNA1 GP2 RSL1D1 PTTG1IP UBE2L3 PLAT ZC3H14 DHX9 NUP98 GRINA NUP93 B2M PSAP LRPAP1 CNTF SYPL1 RFX4 APP RFX2 IGFBP7 IGFBP5 TXNIP CLIC4
CLIC1 AP2A2 BRDT BRD8 BRD2 SUPT20H ANKLE2 SRRM2 ARHGAP28 MFGE8 OGDH SEMG1 SEMG2 DAZL H3-3B H3-3A CSNK1A1 RAP1B LDLR TFG LRRC41 ATP6V0A1 ATP5F1A MATN2 LMNA
FOXH1 KRT8 SPTBN1 REC8 PHC2 H2AZ1 H2AJ POLDIP3 YTHDF2 GLB1 UBE2D3 SAP130 APOE APOB APOH VCF1 PREPL MBOAT2 MBOAT7 CDCA7L MORC2 LGALS3BP NEK4 AURKC ACADVL
SKAP2 MRPS27 ZHX3 FBXL5 DES ACE ATP5F1B CLPS CLPB NHERF1 KRT19 KRT18 NBPF1 TM9SF4 TM9SF2 ARIH2 CMTM2 CMTM3 GNG2 FUS SERPIND1 IGHV1-69 HSF1 KPNA6 KPNA2
PPP2R1B ZMYND12 ZMYND10 PBXIP1 BOLL PEDS1 TAF7 HDLBP KARS1 CELA2B PRNP TMEM59 ACLY LSS EIF4E2 ACTR1A CREM AIDA TMSB10 QSOX1 TRIM28 GNPAT BAG6 BAG5 ATXN10
TMPO NAP1L1 NAP1L4 CANX ABHD2 USO1 PTPA PTGDS ARPC4 ANKRD36 PRAME BCKDK EXOSC3 SKP1 SUN1 USP22 MAEA MAEL AHCY TIMP2 DDX4 DDX5 DDX1 HLA-C IPO4
IPO5 FADS1 FADS2 PLOD1 RAD21 CEP70 TSN SMG9 SF1 DDX39A ACTB STARD10 NOP56 MMP2 USP34 SHMT2 UBAP2L SUPT7L JUN WARS1 CTNND1 PIN1 NPAS2 MAN2B1 FSTL1
DPY19L2P2 UBB UBC NBR1 CASC3 TMX4 DAZAP2 TNFRSF10B NUP88 OGA PKM LAMP2 ASAH1 NONO PARP1 EIF3C EIF3D BNIP3L PPY PTBP1 TICAM2 ARL6IP5 ARL6IP1 MYCBPAP SEC31A
ANKRD7 LONP1 SQLE GRAP2 NDUFAF3 PRKAR1A TKT NDFIP1 LY6G5B C4BPA BTF3 AGBL5 PSMA2 AKAP8L PSMA4 AGPAT5 EIF3CL UBR4 CCNY CCNI NCKAP1 UAP1 PIAS4 SDHA SDHD
SMG7 CAPZB HMGB1 GEMIN4 TGM2 TGM4 EIF3I EIF3L EIF3M EIF3B EIF3E EIF3F DNAJB1 DNAJB6 SAE1 PPP1R3E RBM8A TMSB15A ANXA2 ANXA6 MEST M6PR PMS2 NXF1 NXF3
PGM1 RPL35A VPS35 PXN TARDBP RIOK3 AHSG PFN1 HYOU1 GATC CALD1 SYMPK SERPINC1 ACSM2B PPP6R2 FLNB NPEPPS RAB7A HNRNPH1 HNRNPUL1 PAIP2 DCAF12 UROD KLHL21 EI24
PRCC SPIN1 LPP GLE1 JAM3 GALNT2 COPB1 COPB2 GLB1L SNX17 SMTN TMEM87A NEFL SPINT2 MMADHC EEF1B2 LCA5L PLS3 HACL1 APOA1 XPO1 SESN1 SPARC CIRBP TBL2
DBI AFP RUSF1 PRDX6 PRDX3 PRDX2 PRDX1 ZC2HC1C DEF8 SORD CSNK2B ALDH1A1 ALDH1A2 RBP4 GPRC5B RHOC RHOA HIGD1A POLR1B SPDEF CTTN EIF2S3 DHRS2 HRG ENG
SET SUGP2 SUGP1 CTRB2 TMED10 FARSB LCK PITRM1 RNASE1 CCDC86 ACRBP TOMM20 TOP2B TOP2A RPL37 NUMA1 RPL31 CNDP2 EMC1 BSDC1 EXOC5 CENPT NET1 DHX30 HACD3
PHB1 KANSL3 RBM39 RFPL3S SPAG6 P4HB SPAG5 STEAP2 TDO2 GABARAP HARBI1 SPON2 ITIH1 ITIH2 RNF38 INTS7 INTS6 TPP1 MYL6 MYL9 MYLK YME1L1 GORASP2 SURF4 STK31
DNAAF3 CLEC16A ASNS MAP2K2 SCAP ATP5MC2 PSMF1 CSNK2A1 LDHC KDM5B IFT122 PRPS1 ATP2A2 GRN RETREG1 RETREG2 ATP1A1 ATG4B HMG20A MLF1 API5 VCL VCP TUBG1 CLCN7
DNAJA1 RNF138 MYO1C ZFAND6 ZFAND5 ZFAND4 ZFAND3 CHD4 CAP1 TTC3 POLRMT ZFP36L1 ADH5 ADH4 CORO7 BCAT1 HSP90B1 PPP1R7 PPP1R2 CMTR1 HLA-DRB1 DDX23 DDX20 STOML2 GNAS
PTCD3 AGFG2 SLC44A2 C1S TPX2 RNF4 ACTR3 CBY2 GDE1 HIPK1 NAPA LARP1 TMEM123 EIF1 SINHCAF ZNF692 COPZ1 RUVBL2 RPS3A DRG1 TCP11 KIF2C KIF2B KIF22 TFRC
INSIG1 PLK1 MAGED1 MAGED2 TRIM41 NRDC DDOST F2 HMGN2 HMGN1 EFTUD2 A1BG CPSF3 DBF4 NISCH MDM2 CRP CSNK1D G6PD SERPINF1 VPS26A SREBF1 WSB1 GANAB ZWILCH
RAB2A ACTL7A ETNK2 SFMBT1 STRADA SHISA5 TMEM214 TMEM219 ARPP21 TPM3 TPM2 TPM1 FBXW5 CCT6A CCT6B CANT1 KAT7 GAPDH SLC3A2 SLC3A1 MS4A14 FSCN3 FSCN1 VARS1 RDH11
MBTPS1 EIF4G2 EIF4G1 TACC2 ADRM1 RPL38 RPL39 RPL34 RPL35 RPL32 RPL30 ATF4 PLPP3 PLPP1 SDF4 SAMM50 GFPT1 SLC2A14 RPL23A BSG GSG1 SARS1 HERPUD1 TRA2B TSC22D1
AMD1 IARS1 FGFR1 COXFA4 NDUFA5 EIF5 EIF6 NT5C2 MEA1 C16orf82 CSE1L MARCKSL1 UNC45A FHL5 SLC39A1 PRMT2IP RBM6 RBM5 RBM4 RBMX FBLN2 FBLN1 VRK3 HSPH1 PLEKHB2
WASF1 WASF2 YWHAZ ADAD1 FLII POC5 SHCBP1L WLS CCT8 CCT2 CCT3 CCT7 CCT4 CCT5 STAG3 UBE2V2 CTNNB1 WNK1 RPL27A PGAM1 HMGA1 ADH1A MLEC SLC30A8 RAF1
RPL13A LRPPRC STAU1 CDC42 LARS1 RPLP2 RPLP1 RPLP0 KTN1 APOA2 SLC16A1 HIF1A DDR1 LRCH4 TMEM266 PEX19 FASTKD4 DCUN1D1 HBA1 HADHB HADHA AP1M1 TKTL1 TKTL2 AFAP1
LUC7L2 MATR3 ATG13 MCM7 MCM6 MCM5 MCM4 MCM2 SQSTM1 CABS1 SLC25A44 UMOD FDXR ZNF816 CRISP2 RNPS1 DYNC1H1 MFF MDH2 AKT1 G3BP2 SERPINE2 PDLIM4 CAPNS1 C11orf58
TM4SF1 TM4SF4 SLC25A3 RTN4 KPNB1 RTN3 HUWE1 RAB18 RAB10 RAB14 TMEM248 FOXA1 PCLAF SEC23B SON GAA UGP2 CELA3B CELA3A NECTIN2 ATG9A EHD1 PDIA6 PDIA4 PDIA3
CD164 TTC21A FGL1 WHRN DDX41 CROCC PRMT5 HMGCR CYP2E1 PLIN3 NEK10 TRIM33 TRIM36 ADO MOV10 CD1E CD1B CD1A CELF1 DDB1 FUCA1 GNL3 MTDH H1-10 CLU
KNG1 LMAN2 ACTG1 ACTG2 SNORA29 ZNF207 IDH1 RPS15A QARS CTRC RNH1 ARFGAP2 SACK1H NPM1 PPP3R2 SCCPDH SERP1 PAICS IMPDH2 JAG1 QRICH1 TERF2IP MYO3A RPL41 KEAP1
CUL4B IMMT MAPRE1 RNF216 MED24 SEPTIN9 SEPTIN7 SEPTIN6 SEPTIN2 YARS1 SARAF RAE1 KDELR2 ST13 NELL2 WIPI2 CSRP1 RBM12 MVP ZC3H11A CYB5R3 BCAR1 CD99 ABCC8 ABCC4
GOLGA7 DNM2 TRAP1 ZNF281 LDHA LDHB CFL1 DNM1L SERPINH1 RNF10 TMEM212 IPO13 UQCRC2 CFHR1 TUFM PSMA6 NDRG1 SRSF5 SRSF7 SRSF1 SRSF3 SRSF2 CISD1 ZNF587 ZER1
TSSK6 SF3B3 PIGT SAP18 SWT1 PTOV1 AKAP1 AKAP3 CETN3 CDK5RAP3 PMPCB ATP6V1B2 NUCLEOLIN GUK1 NCSTN HBA2 SHC1 SMPDL3A BCAP29 RPL36A SPDYE3 CLTC NKX3-1 SNRPN DNAI1
EEF2 IFITM2 ARFGAP3 ARFGAP1 COX7A2 RTCB FAM170A RAB4B ATP6AP1 ATP6AP2 RBBP7 RBBP4 NARS1 NARF GSPT1 TOLLIP PPP2R5C COX7C CCIN SAXO1 TMEM97 GNAI2 GNAI3 RPS13 RPS12
RPS11 RPS10 RPS17 RPS16 RPS15 RPS14 RPS19 RPS18 PTPRU MAP1LC3B EIF4A1 EIF4A2 TLE4 C5orf58 APCS LRWD1 MBD1 MBD3 TUBA3C TUBA3D RAB11A CLDN4 MRFAP1 DHCR24 PARK7
GUSB TNFRSF1A AMBP VIM AP2M1 DAP GAPDHS BBS1 CSDE1 VPS35L ARF3 ARF1 ARF4 RAB11FIP5 CD46 PAK4 PAK6 MFSD2A CLGN SMARCA4 SMARCA5 OLA1 CKB CUL1 ANXA11
APMAP CIAPIN1 HSP90AB1 PA2G4 OR4F3 POLR2E POLR2B TMEM230 ANKHD1 WASHC1 SUMO1 TMCO1 SUMO2 CYP3A4 RNF40 SGK1 ACP2 ACP3 MIR1244-1 VAT1 SCYL1 PRKCA RER1 MUL1 ZNF574
RPL14 RPL15 TOMM34 RPL17 RPL10 RPL11 RPL13 RPL18 RPL19 MORF4L2 SAT1 DTX2 OXR1 NSF UBXN4 ADGRG1 SYVN1 AMZ2 IAPP MYH11 PPP2R1A LEF1 PGD IVNS1ABP SF3A1
SF3A3 RANBP3 CAPRIN1 A2M FAU HNRNPA2B1 AMY2A OAT COG8 COG4 PCBP2 PCBP1 C1QL3 TRMT1 MARS1 SPARCL1 CNOT1 MYO6 GNPDA1 SLC12A1 LEPROTL1 STK25 PIWIL2 PIWIL1 SPDYA
TCF25 NELFCD ATP5PB PSME3 TAGLN2 NUP58 DHCR7 GSN PABPC1 NFATC3 SERBP1 CABYR SAA2 SAA1 RSL24D1 RBM42 PPM1G C9 C3 CS RMND5B PPP1CB PPP1CC SRP9 NUCB1
PPP2CA PTH DDX17 DDX18 HSBP1 COPA GPR137 ATF7IP PNPLA6 WBP11 NPIPB3 SLC35A4 SLC35A2 FYTTD1 TNPO1 ACE2 NCAPD2 LTF ARL8B GYG1 ANKRD13A SLC41A3 CNTN1 TXNRD1 MCM3
COASY FBXO21 IQGAP2 CST3 ATP6V1G1 HSD11B1L CYCS DDX3X DDX3Y SLC22A8 MRPS35 ALDH9A1 RPS27A MAGI1 GPBP1L1 SPATA20 TSPAN3 TSPAN6 AP1G1 HSP90AA1 SCP2 DOK7 PDCD6IP ACTL6A HSPA2
HSPA5 HSPA9 HSPA8 GC HNRNPDL TTR SRPK1 RPN1 RPN2 DMAC2 ZNF600 RPS4X PAPOLA CYP51A1 SLC25A6 SLC25A5 MED26 RPS7 RPS6 RPS5 RPS3 RPS2 VDAC2 RPS9 RPS8
RPSA RPL29 RPL28 RPL24 RPL27 RPL26 RPL21 RPL23 RPL22 ACSL3 ACSL1 TRIM37 TPP2 NEURL1 TMPRSS2 GTF2I ASH2L CYP2C9 CYP2C8 CCNL2 SLC2A5 SLC2A3 SLC2A1 SF3B2 CNIH1
MCRIP2 ADD3 ADD1 IK GOT2 STMN1 ELOVL5 SUMO3 ACTA2 SPCS1 PEA15 MGAT4B BZW1 GMCL1 TPT1 PIP5K1A PNLIPRP1 APLP2 GK2 CAPN2 TBC1D3P2 HBG2 POMGNT1 TKFC DPY19L2
FKBP8 MAN2C1 SNU13 GPX4 ROPN1B ROPN1L YIPF2 LRRC75A YPEL5 EIF4E EIF4B SND1 RPL10A USP1 USP2 USP7 BGN APH1B STAT1 PLG ALDOA ALDOB FAAH KRABD1 SNHG32
SELENOT ATRN ITGA3 ITGA4 ITGA5 ITGA6 ITGAL CRTAP ADPGK CFI CFB AAAS SIDT2 PRKAR2A MAGT1 PHACTR4 TIMM44 ERGIC3 DLGAP4 DLGAP5 CAMKK2 CHMP3 RPL36AL CHMP7 JPT1
ENTPD6 LRRC27 LRRC20 CFAP210 PDK2 ALPL GOLGA8F GOLGA8A PTPMT1 ATP5F1C RAB3GAP1 SGSM3 GGA3 GGA2 PSMB7 PSMB5 PSMB4 PSMB2 LMBR1L SYCE1 PHAX ZPBP SLC17A5 ST7 PPP3CC
GPATCH2 SYT5 NBL1 TTC29 IFT56 ENO4 SORBS1 SORBS2 FKBP10 BCLAF1 FKBP1A EPB41L3 EPB41L5 ACSS2 ACSS1 AGXT PACRG UFD1 SAFB NGLY1 LMX1A GBX2 ADAM15 HAGH DCAF1
CDC37 CCNA1 PPP1R13B LAMB3 ATP7A MGP GAS2L1 CDC42EP3 ABI2 TIMP1 C4B MEIS2 OPTN ACACB ZDHHC3 CYFIP1 NUP188 GLT8D1 BCL2 EXD2 ELP3 ELP2 SPATA16 SPATA18 CITED1
HLA-A BEX3 ABLIM1 RAB6B SPART HGSNAT TRMT112 MPC2 SYNCRIP ALG8 ALG1 INSL3 FECH KLHL12 KLHL17 SLA MEAF6 NOTCH2 GPHRB ADIPOR2 MARK3 TPD52L2 TPD52L3 WDR11 USP9X
CATSPERE PLOD3 APEH KCTD10 SLC25A37 SLC25A39 EEIG1 PCID2 STOM SSRP1 ORM1 ORM2 ALDH3A2 ANAPC5 PSMD11 PSMD10 PSMD13 RTF2 LOXHD1 CEP43 CHPF ZFHX4 PABIR3 DHX40 PFN2
PPA1 SSX2IP DCXR CCNI2 CYTH2 PAM ARCN1 TLE5 HSPA4L PDHA1 LYPD4 CALCOCO1 RGS5 LSM4 MARCHF10 PLCD1 H1-4 SOS1 FAM27C HSD11B2 GTF2H1 COX7A2L SLC38A7 SLC38A1 SLC38A9
STIP1 POM121L4P CDIPT NCOA1 UBXN11 POTEM FCHSD1 DAW1 TYMS WWP2 WWP1 CTSD CTSF AFF4 PDPN PDPR TMEM94 UBA2 PWP2 PENK JARID2 SDS PRH2 IP6K1 GOLGA8DP
NR5A1 CACTIN-AS1 SYNGR2 USP16 USP14 INPP1 CRKL ZNF512 TSPYL6 TSPYL2 GSTA1 GSTA2 DYNLT1 RNF207 SYNPO2 ETFRF1 YWHAH SPMIP4 PLD3 SCNN1A TSLIG3A SMIM14 RUSC1 PPIB KBTBD4
RBM23 ARL1 TSR1 TF CYP3A5 BBOX1 RWDD2B GFM1 GFM2 SLC4A4 SLC4A2 DCTN5 PLCL2 MAT1A FGA EXT2 MAP3K20 RNASEH2C AHI1 C1QBP RAD54L ABCB6 HERC2 PRR35 MKNK2
MKNK1 IFNB1 OSBP2 STIM1 TBCCD1 MAP4 CAMLG TOM1L2 ANKMY1 HK2 HK1 PDHB AARS1 PEF1 PPHLN1 RRN3P2 GDAP2 TUG1 UBTF CDCA8 CRISPLD2 UBE2R2 COPS8 COPS2 COPS3
COPS4 COPS5 IGF2 ZNF337 FAM168B CXADR ENO2 DYNLL1 GPS1 GPS2 TTC17 TTC16 EGR1 DNASE1L1 DALRD3 CNTD1 GTF2A1L OBSL1 CATIP SFRP2 SFRP4 CRACD EIF1B RNF126 RNF123
GPN3 GPN1 PDZRN3 DDX25 TWSG1 DIS3 FBH1 UBE2J2 CHKA DSE CENPBD1P ZNF83 CAPZA2 NFATC4 SRRT ALKBH7 PVR SNW1 CDK20 NRIP3 OCIAD1 SH3GLB1 TEX19 TEKT3 CLUH
SEC14L1 UPF1 COMT EFHD2 MS4A1 DNTT ZNF146 SOD2 RANGAP1 NIT1 CARS2 MAPK1 VWA3B SERPINA6 FOXRED2 ANP32B TAT RUBCN LMOD1 RAB5A RAB5C RAB5B CSRNP2 TMEM130 TMEM134
SLC35H1 TCP10L KRI1 PHF1 C2CD4B DRD4 SNAPC3 ODF1 KIF3B TMEFF2 CCDC25 UBE2G2 UBE2G1 CEBPZ APBB3 DIAPH3 COX6A1 NREP ATP6V1E1 ATP6V1E2 PRMT2 HSD17B4 SLC29A1 CBX5 SHOC2
ERCC5 THOP1 SSR4 APOC3 APOC1 FASTK BECN1 SLC12A4 DPM1 CDH16 MBP AFAP1L2 SLAIN2 CPA2 CPA4 NPHS2 TMEM50A TMED5 ARPP19 TMED9 HNRNPM HNRNPD SLC6A13 TADA3 CD59
SRP54 SPATA8 SPATA3 SPATA2 SPATA7 CTBP1 CTBP2 SC5D NAXD CHID1 AHCTF1 ARL2BP SH3BGRL CAMTA2 XAB2 DCAF7 DCAF8 POLR3E POLR3H DNMT1 TNP1 SLC6A16 HMGCS1 HMGCS2 ELAPOR1
HPD ITM2A OLFML3 FSCB BRWD1 HOOK1 SEBOX TBC1D10A ZSCAN18 WDR45 PRKDC ACO1 TMEM67 MCAM ZNF544 MAP3K13 ZNF540 VPS29 FAM163A RARS1 CCAR1 HDGFL1 NOP14 AMOTL2 VPS52
DNAJC10 DNAJC11 EPRS1 EDF1 SCML2 HARS1 ZMIZ2 NOP53 HBP1 DHX16 DHX15 NOX5 UBE3C UBE3A GET4 NAA20 TBC1D13 TBC1D14 TBC1D15 HSPA1B HSPA13 FAM222B CTAGE4 KIF9 AP3M1
CCDC74B SLC9B1 PRSS3 CYP2C18 NUTM1 FHIP1B AQP5 POM121 GATAD2A ARL4A SPOP GLRX3 S100A11 S100A16 GRK5 KLHL7 KLHL9 TCTN3 TCTN1 FATE1 SYNE2 UBQLN3 ULK4 UBQLNL UBL7
UBL3 STK10 STK11 SV2A EHF ZNRF4 EFCAB5 EFCAB6 MT2A PSMD6 DHDDS RABGGTA C2orf15 CERKL CEP350 HDAC2 TRAPPC11 TRAPPC10 TRAPPC12 MAP3K11 ATP2C1 CERS3 ATIC HDAC11 PIK3IP1
POLE3 SLFNL1 DKKL1 STT3B DHX8 GTSE1 NOP2 TCEA2 PNN CHFR RFX8 RFX5 ADNP IGFBP3 IGFBP1 IGFBP4 NSUN4 RRP7A BRD1 BRD3 CFAP36 AKIRIN2 AKIRIN1 ASAP1 ASAP2
CSNK1G2 SRRM1 DYNC1LI2 EFHC1 PKD1 PRKACB SPG7 MAU2 CUX1 UBFD1 ACRV1 MYF5 CAVIN3 MYOD1 SULF1 FNDC4 KASH5 GULP1 FLVCR2 GGPS1 MARCKS TMEM109 STAT6 COIL HLTF
KRT7 KRT5 MOGS RPA2 CHMP2B PHC1 MACROH2A1 NCAPG2 DPEP3 BAIAP2 ALDH18A1 NUP85 ZGPAT CABP2 FBXO31 RBIS ZNG1A RNF19A NEK2 CCDC7 NSD1 NDFIP2 HP LETMD1 TRMT2A
ECE1 AURKA CAV1 SARNP PITPNA LMNB2 MRPS21 JMJD6 JMJD4 SIGMAR1 HS3ST1 ZNHIT3 ZNHIT2 TTYH2 GBA2 NIPSNAP2 TBPL1 ATP5PD ATP5PO ATP5F1D MPZL1 CPD CPE KRT17 KRT14
KRT10 MIA3 TMEM259 TM9SF1 TM9SF3 MEPCE ARIH1 CMTM6 NDUFA13 DIABLO SMYD5 CLK1 CLK2 CLK3 MTO1 SPATA33 MTOR ELN HSF4 RORA ZNF473 KPNA5 KPNA3 KPNA1 B4GALT3
LMF2 HSPB7 HSPB1 IREB2 HMOX2 FOSB ALG9 PDCD4 PRND ZNF672 MGST3 MGST1 LSR PRSS54 SNRPB2 VAPB VAPA SPATA31G1 WDR77 PRPF8 PRPF6 CD177 PIP4K2C DEFB119 PMEPA1
RUFY3 NDC1 EIF4ENIF1 TRIM24 PPDPF BAG3 MYL12B MYL12A ABHD8 TWF1 SSU72 GTF3A MAPK10 AMFR PICK1 TBC1D23 TBC1D26 TBC1D25 TBC1D28 FUNDC2 SLC27A5 TBCK AK2 TBCD ENDOD1
PAOX NOC2L LRRFIP2 TFIP11 LIMS1 SUN2 SEC11A ERP29 ABCA12 CDH2 CACFD1 PLGLB2 FAM53C AOC3 TIMP3 PARN TSACC SLC7A8 ZNF212 SLC7A5 SLC7A2 HLA-E IPO8 NRBP1 RAB8A
NIFK SIL1 CMPK1 PRKRA MST1 SMG5 AP1S2 PELO ARMCX3 CGGBP1 FUT8 ATP5MF DDX39B PAFAH1B1 NAE1 MGAT1 MGAT2 USP39 USP32 USP33 PPFIBP2 LTAP1 ATL3 FSTL3 NUF2
IGHMBP2 MSTO1 AKR1A1 RNF220 SEZ6L2 CYP2C19 TFAM TMX2 CDC42SE2 PUM1 ERAL1 LCP1 URGCP ITPK1 CEP170 NAPRT MXD4 ATP6V0B ATP6V0C LAMP1 DUT NAT10 ALDH2 RPRD1A RPRD1B
NCAPH NCAPG TFDP2 EIF3G BCAS3 LIMK2 CCDC74A PTBP2 MYG1 RFC3 PIK3R3 NCAM1 REEP1 REEP3 REEP5 REEP6 ABCD3 DGAT2 NUP133 NDUFAF7 TIMM50 FAM182B MSL3 PARPBP IPPK
CIB1 MFN2 FAM117A CFAP298 UQCRH UQCRB ATP6V0D1 PTPN1 AGBL2 PSMA1 PSMA7 GUCD1 ANGEL1 UBR7 UBR5 CCNC CCNH A1CF CLPTM1L PIAS2 PIAS3 PIAS1 TEX30 GSTP1 SDHC
FAM114A2 C22orf23 TOMM6 EIF3H EIF3A MKKS RALY RNF149 RNF141 GRSF1 XPR1 VPS37A CAST ADAM29 ANXA5 ANXA7 MRGBP PMS1 OSER1 SLC19A1 FAF2 PGM3 CDC20 GCN1 STAG3L1
BCAP31 VPS39 KCTD7 SLC38A10 NEDD4L UPF3A THY1 ANGPTL3 MMP15 BANF1 AMACR PLA2G1B DDX56 GATM EGLN2 ETF1 GNB1 GNB2 GTF2A2 CSTF1 CSTF3 SOX30 CLN3 ACSM2A CDC14B
UCHL1 PPP6R3 PPP6R1 PXDN LANCL1 HNRNPH3 DCAF11 GET1 TCF12 RPRD2 ANPEP KLHL25 POLL GGN CDC23 PRC1 PRCP NUDT21 IFT57 NLRP2 PSEN2 PSEN1 WDR26 C5orf47 LOXL1
SELENBP1 NSFL1C LAS1L POFUT1 SNX14 MAP4K4 NEFM EIF4EBP2 NUMB BRAP HAX1 NELFA GPRASP2 XPO5 XPO7 XPO6 SESN3 BMERB1 NFX1 NOLC1 CCDC90B TCF4 TCF3 STK32C PPP5C
AMPD2 PRDX4 AP3S2 CD34 SEC16A ACADM ACAD9 GALC ALDH1A3 SMARCB1 CEBPD FXYD6 FXYD3 FXYD1 CHTF8 G6PC2 TSC2 RCN2 RCN1 SELENOH RHOB SMC4 TRAF2 ESD METTL13
TMEM184B PABPN1 POLR1D DUS1L NR2F2 ELL3 CEP41 HSPE1 EIF2S1 EIF2S2 MICB DHRS7 CACUL1 DHRSX OSBPL10 ECHS1 PODN CYP17A1 PFKFB3 PPP4R1 MAP3K7 SETD5 SETD7 PRSS23 TP53
CATSPERT SRPRB WAC FARSA TLN2 TLN1 SECISBP2 TMEM167A MUM1 RNASEK CCDC87 ZNF563 ECPAS SDC2 SNRNP70 IDH3B VKORC1L1 TXNDC12 RHEB EMC8 FLOT1 FLOT2 SLC38A4 APPBP2 EXOC7
CENPU DHX38 TRIB2 DHX36 NR4A1 BOLA2 NDUFB9 NDUFB8 NDUFB5 MRRF RBM38 SH3GL1 LYPLA1 SPAG9 C6orf89 GAD2 STEAP3 P4HTM C12orf43 SLC22A6 NPDC1 CIZ1 MRM2 FTSJ3 FTSJ1
DERL1 ITIH3 ITIH4 MIR3124 RNF34 RNF32 INTS3 SPTB GORASP1 SUMF2 CCDC136 STK36 PEG3 ATP5MC3 CSNK2A2 UTP4 KDM5A CIMIP6 GYS1 CACYBP PRPS2 CAND1 LUZP6 SPPL2B ATP2A3
FBXL18 RETREG3 RNF114 ZC3H15 PIPOX SPHK2 HMG20B DPYSL3 MLF2 ASGR2 RAC1 PBX1 GARIN1B CLCN3 DNAJA2 DNAJA3 UTRN NPTX1 CHD1L RNF139 GID8 DGLUCY ANAPC13 CTPS1 LGALS8
LGALS1 TRNT1 MYO10 TAX1BP1 SLC39A10 SLC39A14 SMAD4 DR1 TERF1 CHD3 CHD5 TTC8 MPI MCPH1 CYRIB ZFP36L2 ADH6 REPIN1 SBF1 DBN1 DBNL RRP12 ACAT2 BHMT2 CDK19
CDK16 B3GNT1 TSFM FN1 KRT75 TBC1D5 U2SURP PTK2 PTK7 PRKAA1 DDX27 RAB3IP DAXX AGFG1 UBE2I PLEKHM2 GPAA1 UBE2B H2BC21 SLC44A4 C1R GPR107 MFAP3L HIPK4 ATMIN
SLC35B2 PELP1 S100A6 GNG10 SEC24D SEC24A SEC24C RUVBL1 NUDCD3 IFI6 STX5 TBC1D22A KIF27 TFR2 YY1 CCDC39 NECAP1 NECAP2 COPG1 PLK2 PLK4 PCGF3 ATP8B3 DPPA2 SGTA
IVD AURKAIP1 PFDN1 PFDN5 HMGN4 HMGN3 PLP1 CPSF7 CPSF6 CPSF2 MAD1L1 TTLL5 TTLL4 TTLL2 PSME3IP1 SAXO6 CPB2 WWTR1 CD63 AOX1 PKN1 DNASE1 SMIM7 SERPINF2 VPS26B

Set: gland
A cell, group of cells, or organ of endothelial origin that selectively removes materials from the blood, concentrates or alters them, and secretes them for further use in the body or for elimination from the body. (BRENDA Tissue and Enzyme Source Ontology, BTO_0000522)
